Organism: Homo sapiens
Source: miEAA, GO Annotations indirect mature

microRNAs (27):
- hsa-miR-122b-5p
- hsa-miR-1324
- hsa-miR-181a-5p
- hsa-miR-181b-5p
- hsa-miR-181c-5p
- hsa-miR-181d-5p
- hsa-miR-200b-3p
- hsa-miR-200c-3p
- hsa-miR-205-5p
- hsa-miR-335-5p
- hsa-miR-429
- hsa-miR-4448
- hsa-miR-452-5p
- hsa-miR-4676-3p
- hsa-miR-483-3p
- hsa-miR-5003-5p
- hsa-miR-548a-3p
- hsa-miR-548ar-3p
- hsa-miR-548az-3p
- hsa-miR-548e-3p
- hsa-miR-548f-3p
- hsa-miR-549a-3p
- hsa-miR-5582-3p
- hsa-miR-6740-5p
- hsa-miR-769-5p
- hsa-miR-8485
- hsa-miR-892c-3p

microRNA set: aspartate biosynthetic process (GO:0006532)
